# sleep apnea

Organism: Caenorhabditis elegans
Source: Alliance of Genome Resources disease annotations
Evidence codes: IEA electronic annotation

A sleep disorder characterized by repeated cessation and commencing of breathing that repeatedly disrupts sleep.

Associated genes (8):
- nhx-2 (Na(+)/H(+) exchanger protein 2): marker via orthology, IEA based on Slc9a3 (Rno)
- nhx-3 (putative Na(+)/H(+) antiporter nhx-3): marker via orthology, IEA based on Slc9a3 (Rno)
- nhx-6 (Sodium/hydrogen exchanger): marker via orthology, IEA based on Slc9a3 (Rno)
- nhx-9 (putative Na(+)/H(+) antiporter nhx-9): marker via orthology, IEA based on Slc9a3 (Rno)
- srp-2 (Serpin domain-containing protein): marker via orthology, IEA based on SERPINE1 (Hsa)
- srp-8 (Serpin domain-containing protein): marker via orthology, IEA based on SERPINE1 (Hsa)
- tbp-1 (TATA-box-binding protein): marker via orthology, IEA based on TBP (Hsa)
- tph-1 (Biopterin-dependent aromatic amino acid hydroxylase family profile domain-containing protein): implicated via orthology, IEA based on Tph2 (Rno)

Further genes annotated to more specific terms (36):
- acn-1 (Inactive angiotensin-converting enzyme-related protein)
- ador-1 (G-protein coupled receptors family 1 profile domain-containing protein)
- apl-1 (Amyloid-beta-like protein)
- C05C9.1 (BPI2 domain-containing protein)
- C06E8.5 (Lipid-binding serum glycoprotein C-terminal domain-containing protein)
- C32B5.7 (Peptidase C1A papain C-terminal domain-containing protein)
- C55C3.1 (BPI2 domain-containing protein)
- ceh-17 (Homeobox protein ceh-17)
- ceh-63 (Homeobox protein ceh-63)
- cnp-2 (Calcineurin-interacting protein 2)
- daf-12 (Nuclear hormone receptor HR3;Nuclear hormone receptor family member daf-12)
- dbl-1 (Protein dbl-1)
- F01G10.10 (BPI2 domain-containing protein)
- glb-14 (Globin domain-containing protein)
- glb-34 (Globin domain-containing protein)
- K03B8.6 (uncharacterized protein)
- mod-5 (Transporter)
- nhr-48 (Nuclear hormone receptor family member nhr-48;Nuclear receptor domain-containing protein)
- paf-1 (1-alkyl-2-acetylglycerophosphocholine esterase)
- paf-2 (Platelet-activating factor acetylhydrolase homolog 2)
- pgp-1 (Multidrug resistance protein pgp-1)
- pgp-12 (P-GlycoProtein related)
- pgp-14 (P-glycoprotein 14)
- pgp-2 (ABC-type xenobiotic transporter)
- pgp-3 (Multidrug resistance protein pgp-3)
- pgp-4 (P-GlycoProtein related)
- pgp-5 (P-GlycoProtein related)
- pgp-6 (P-GlycoProtein related)
- pgp-7 (P-GlycoProtein related)
- pgp-8 (P-GlycoProtein related)
- pgp-9 (P-GlycoProtein related)
- T19C3.5 (LBP/BPI/CETP family protein)
- tdp-1 (Tar DNA-binding protein homolog 1)
- tig-2 (TGF-beta family profile domain-containing protein)
- tkr-2 (G-protein coupled receptors family 1 profile domain-containing protein)
- Y46B2A.3 (Fibrinogen C-terminal domain-containing protein)

Identifier: DOID:0050847
Synonyms: hypersomnia with periodic respiration; sleep apneas; sleep apnea syndrome; sleep disordered breathing; sleep hypopnea
Parent terms: is a Intrinsic Sleep Disorders; is a Apnea
Child terms with annotated genes: obstructive sleep apnea (35); central sleep apnea (3)
